Organism: Homo sapiens
Source: DGIdb

Targets (6):
- PTEN (phosphatase and tensin homolog): JAX-CKB
- BIRC2 (baculoviral IAP repeat containing 2): inhibitor; ChEMBL, ClearityFoundationClinicalTrial, GuideToPharmacology, TALC, TTD
- BIRC3 (baculoviral IAP repeat containing 3): inhibitor; ChEMBL, TALC
- XIAP (X-linked inhibitor of apoptosis): inhibitor; GuideToPharmacology, TALC, TTD
- NAIP (NLR family apoptosis inhibitory protein): inhibitor; TALC
- BIRC6 (baculoviral IAP repeat containing 6): inhibitor; TALC

Compound: BIRINAPANT
